Organism: Homo sapiens
Source: Harmonizome dataset HMDB Metabolites of Enzymes
Set type: metabolite
Association: protein-metabolite associations by manual literature curation
Measurement: association by literature curation

Genes (34):
LIPF, PNPLA3, CD36, LIPA, APOB, PNPLA4, CPT1B, SLC27A1, LIPG, MGLL, PNLIPRP1, APOC3, MOGAT2, MOGAT3, APOA5, CPT1A, CPT2, MTTP, P4HB, PNLIP, CES1, LIPC, APOA4, LPL, CETP,
PLB1, DGAT1, MOGAT1, PNLIPRP2, CEL, LIPE, APOA1, DGAT2, APOE

Gene set: TG(20:3n6/14:0/18:4(6Z,9Z,12Z,15Z))
Link: http://www.hmdb.ca/metabolites/HMDB53659
